CTD Gene-Chemical Interactions
Organism: Homo sapiens
Source: Harmonizome
Chemical-gene interactions curated from literature

## gossypetin
A hexahydroxyflavone having the hydroxy groups placed at the 3-, 3'-, 4'-, 5- 7- and 8-positions. (Chemical Entities of Biological Interest Ontology, CHEBI_16400)
Genes: PARP1, PPARA, PPARG

## peoniflorin
Genes: HIF1A, NFE2L2

## muraglitazar
Genes: PPARA, PPARG, UGT1A1, UGT1A3, UGT1A9

## Lactones
Any cyclic carboxylic ester containing a 1-oxacycloalkan-2-one structure, or an analogue having unsaturation or heteroatoms replacing one or more carbon atoms of the ring. (Chemical Entities of Biological Interest Ontology, CHEBI_25000)
Genes: CYP17A1, ESR1, ESR2, HTT, PON1, PON2

## BL1521
Genes: CDK4, CDKN1A, CDKN1B, RB1

## 4-nitroacetophenone
A member of the class of acetophenones that is acetophenone substituted at the para-position by a nitro group. (Chemical Entities of Biological Interest Ontology, CHEBI_28735)
Genes: DHRS3

## trichloroacetaldehyde
An organochlorine compound that consists of acetaldehyde where all the methyl hydrogens are replaced by chloro groups. (Chemical Entities of Biological Interest Ontology, CHEBI_48814)
Genes: ACHE, IFNG, MMP7

## oxcarbamazepine
Genes: GRIK2

## cinerubine B
Genes: NR3C1

## 11-methylbenzanthracene
Genes: AHR

## menatetrenone
Genes: ALPL, UBIAD1

## naloxonazine
Genes: OPRM1, PPP1R1B, SLC22A2, SLC2A4

## propamocarb
A carbamate ester that is the propyl ester of 3-(dimethylamino)propylcarbamic acid. It is a systemic fungicied, used (normally as the hydrochloride salt) for the control of soil, root and leaf diseases caused by oomycetes, particularly Phytophthora and Pythium species. (Chemical Entities of Biological Interest Ontology, CHEBI_82033)
Genes: CYP19A1

## Benzophenones
Any aromatic ketone in which the carbonyl group is bonded to 2 phenyl groups. (Chemical Entities of Biological Interest Ontology, CHEBI_22726)
Genes: AR, ESR1, NQO1

## Chlortetracycline
A tetracycline that has formula C22H23ClN2O8. (Chemical Entities of Biological Interest Ontology, CHEBI_27644)
Genes: GSTP1

## acenaphthylene
A ortho- and peri-fused tricyclic hydrocarbon that occurs in coal tar. (Chemical Entities of Biological Interest Ontology, CHEBI_33081)
Genes: CYP1A1, CYP1A2, PARP1

## F14512
Genes: TOP2A, TOP2B

## kaempferol-3-O-galactoside
Genes: PLA2G2A

## nilutamide
Genes: AKT1, AR, CDKN1B

## carbamazepine epoxide
Genes: CYP2C8, CYP3A4, EPHX1, NR1I2

## aldophosphamide
A nitrogen mustard that has formula C7H15Cl2N2O3P. (Chemical Entities of Biological Interest Ontology, CHEBI_2560)
Genes: ALDH1A1, ALDH3A1

## TRK 820
Genes: OPRD1, OPRM1

## Normetanephrine
Genes: SULT1A3

## Bradykinin
A linear nonapeptide messenger belonging to the kinin group of proteins, with amino acid sequence RPPGFSPFR. Enzymatically produced from kallidin in the blood, it is a powerful vasodilator that causes smooth muscle contraction, and may mediate inflammation. (Chemical Entities of Biological Interest Ontology, CHEBI_3165)
Genes: CASP3, HCAR2, MAPK1, MAPK3

## squalestatin 1
A polyketide isolated from fungi that is a potent inhibitor of fungal and mammalian squalene synthase. (Chemical Entities of Biological Interest Ontology, CHEBI_75170)
Genes: CYP7B1

## Mesna
Genes: AVP, GSTP1, MAPK8, UPK2, UPK3A

## Benperidol
Genes: KCNH1

## Lactulose
A synthetic galactosylfructose disaccharide used in the treatment of constipation and hepatic encephalopathy. (Chemical Entities of Biological Interest Ontology, CHEBI_6359)
Genes: TNF

## mipafox
A phosphoramide that has formula C6H16FN2OP. (Chemical Entities of Biological Interest Ontology, CHEBI_82142)
Genes: ACHE, BCHE, PNPLA6

## Propantheline
Genes: SLC22A2

